# D-cysteine desulfhydrase activity

Organism: Schizosaccharomyces pombe
Source: Gene Ontology annotations
Aspect: molecular function
Evidence codes: IBA biological aspect of ancestor

Catalysis of the reaction: D-cysteine + H2O = hydrogen sulfide + pyruvate + NH4+ + H+.

Genes annotated directly (1):
- SPOM_SPAC922.03 (1-aminocyclopropane-1-carboxylate deaminase): enables, IBA

Identifier: GO:0019148
Parent terms: is a carbon-sulfur lyase activity
